Set: proteasome binding (GO:0070628)
Species: Caenorhabditis elegans
Database: WormEnrichr library GO Molecular Function 2018
Set type: genes annotated to a Gene Ontology molecular function

Genes (11):
F37A4.5, F52C6.3, ned-8, psme-4, rad-23, rpn-11, rpn-13, rps-27A, T28B8.3, ubq-1, ubq-2
